GO term: mitochondrial calcium ion transmembrane transport
Species: Arabidopsis thaliana
Database: Gene Ontology annotations
Description: The process in which a calcium ion (Ca2+) is transported across a mitochondrial membrane, into or out of the mitochondrion.
Identifier: GO:0006851
Synonyms: mitochondrial calcium transport
Parent terms: is a calcium ion transmembrane transport
Child terms with annotated genes: calcium import into the mitochondrion (7)
Aspect: biological process
Evidence codes: IEA electronic annotation

Genes annotated directly (1):
- AT4G32060 (calcium-binding EF hand family protein): involved in, IEA

Further genes annotated to more specific terms (6):
- AT1G09575 (calcium uniporter-like protein (DUF607))
- AT1G57610 (calcium uniporter (DUF607))
- AT2G23790 (calcium uniporter (DUF607))
- AT4G36820 (calcium uniporter (DUF607))
- AT5G42610 (calcium uniporter (DUF607))
- AT5G66650 (calcium uniporter (DUF607))
